Organism: Homo sapiens
Source: Harmonizome dataset PFOCR Pathway Figure Associations 2024
Set type: pathway
Association: protein-pathway associations extracted from figures in published literature
Measurement: association by literature curation

Genes (20):
ELF3, RPL23, MTOR, RPS6, MAPK14, RS1, EBP, RPL4, TSC1, SLC2A1, LARS2, RPL22, EEF2, TSC2, EEF2K, EIF4E, RHEB, INSR, LALBA, JAK2

Set: PMC3118679__F6
Overall results depicted in the networks of AA and glucose transporters and mTOR, Jak2-Stat5, insulin, and AMPK signaling with log2 fold change at 15 relative to -15 d postpartum (Pathway Figure Optical Character Recognition, )
Study: PMC3118679
Link: https://pfocr.wikipathways.org/figures/PMC3118679__F6.html
